GO term: male germ-line sex determination
Species: Canis lupus familiaris
Database: Gene Ontology annotations
Description: The determination of sex and sexual phenotype in a male organism's germ line.
Identifier: GO:0019100
Parent terms: is a primary sex determination, germ-line; is a germ-line sex determination; is a male sex determination
Aspect: biological process
Evidence codes: ISS sequence or structural similarity

Genes annotated directly (1):
- SOX9 (SRY-box transcription factor 9): involved in, ISS
